# shuttling

Organism: Homo sapiens
Source: Harmonizome dataset GeneRIF Biological Term Annotations
Set type: biological term
Association: gene-biological term associations from literature-supported statements describing functions of genes
Measurement: association by literature curation

Genes (151):
PARP16, RELA, TGFB1I1, EGFR, SMAD3, SRY, RASSF5, QKI, CLCN3, NFATC1, APOBEC1, ELK1, NCOA3, HMGB1, EGF, HSPA4, IGFBP3, ZNF467, SMAD4, FUS, TLR4, LCK, AGAP2, LRPPRC, YAP1,
H1-10, PTBP1, DDX39A, ARHGDIG, GATA4, MIR145, SLC2A4RG, STAT3, HDAC5, NEDD4L, DTNBP1, MRTO4, MLF1, MDM2, ACTB, RIPK3, RPS6KB2, HRAS, ATXN1, LDLR, AR, APPL1, KMT2A, PSMD7, APPL2,
RPS6KA2, TP53INP2, MALT1, DDX39B, PTGS2, HNRNPH1, PPP3CB, HSF1, TARDBP, RANBP2, PRKACA, ZNF385A, PRMT1, NUP98, TP53, JADE1, WBP11, MAPK1, SOX10, FOXO1, NUP214, HNRNPF, DICER1, PRKD2, VHL,
MYLIP, ATXN3, XPO1, CETN2, RTCB, ZDHHC2, BIRC5, HIF1A, JMJD6, SEH1L, ELAVL1, TRADD, NFKBIA, MAPK3, SMAD2, BAK1, CFL1, YWHAG, TSLIG3B, LYPLA2, CTNND1, RTRAF, GAP43, BCL10, YBX1,
TALDO1, RBCK1, LYPLA1, SLU7, TNPO1, SYN1, FKBP5, DNAJB2, ADRB2, ITPR1, SHANK3, COL2A1, ZNF395, IPO7, PLAU, CDC14B, KPNB1, STAT1, PLEKHO1, KAT7, DCAF8, LPXN, ARHGDIA, DAB1, TIA1,
E2F5, PDPK1, RUNX2, RGS7, CHEK1, PRKD3, HIF3A, DDX1, UBE2I, CPEB1, PAK5, PRKCD, HNRNPA1, NUP153, SSB, CHD1, RLIM, SIRT2, PAF1, HIPK2, NR4A2, SLC9A7, PLCD1, EWSR1, AICDA,
ANKRD54
